Pax1 (paired box 1)
Mus musculus, RegNetwork

Targets (7):
Meox1, Meox2, Mmp21, Nkx3-2, Prkar1b, Slc22a6, Slc22a8
